Compound: Plerixafor
Species: Homo sapiens
Database: DSigDB
Evidence: ChEMBL activity

Targets (4):
- KMT2A (lysine methyltransferase 2A): Potency 31622.8 nM; Potency 22387.2 nM
- MEN1 (menin 1): Potency 31622.8 nM; Potency 22387.2 nM
- CCR2 (C-C motif chemokine receptor 2)
- CXCR4 (C-X-C motif chemokine receptor 4)
